Organism: Mus musculus
Source: Rat Genome Database disease ontology annotations
Evidence codes: IAGP association of genotype and phenotype; ISO sequence orthology

Genes annotated directly (1):
- Actc1 (actin, alpha, cardiac muscle 1): IAGP from MouseDO; ISO from OMIM

Disease: dilated cardiomyopathy 1R
A dilated cardiomyopathy that has material basis in mutation in the ACTC1 gene on chromosome 15q14.
Identifier: DOID:0110456
Synonyms: CMD1R
Parent terms: is a autosomal dominant disease; is a dilated cardiomyopathy
